# negative regulation of metanephric mesenchymal cell migration (GO:2000590)

Organism: Homo sapiens
Source: miEAA, GO Annotations indirect mature

microRNAs (28):
- hsa-miR-1273h-5p
- hsa-miR-149-3p
- hsa-miR-214-5p
- hsa-miR-30b-3p
- hsa-miR-30c-1-3p
- hsa-miR-30c-2-3p
- hsa-miR-3122
- hsa-miR-3165
- hsa-miR-363-5p
- hsa-miR-3689a-3p
- hsa-miR-3689b-3p
- hsa-miR-3689c
- hsa-miR-383-3p
- hsa-miR-3913-5p
- hsa-miR-450a-1-3p
- hsa-miR-4728-5p
- hsa-miR-6513-5p
- hsa-miR-6514-3p
- hsa-miR-6745
- hsa-miR-6779-5p
- hsa-miR-6780a-5p
- hsa-miR-6785-5p
- hsa-miR-6788-5p
- hsa-miR-6799-5p
- hsa-miR-6811-3p
- hsa-miR-6883-5p
- hsa-miR-7106-5p
- hsa-miR-887-5p
